Set: Synthesis of PC
Species: Homo sapiens
Database: Harmonizome dataset Reactome Pathways 2024
Link: https://reactome.org/PathwayBrowser/#/R-HSA-1483191
Set type: pathway
Association: protein-pathway associations from curated pathways
Measurement: association by literature curation

Genes (28):
PCYT1A LPIN2 CSNK2A1 LPIN1 LPIN3 CHKA LPCAT1 PEMT SLC44A4 SLC44A1 CSNK2A2 CHAT BCHE MFSD2A PCYT1B SLC44A5 STARD10 CHKB PHOSPHO1 SLC44A3 PCTP CSNK2B ABHD3 CEPT1 CHPT1
ACHE STARD7 SLC44A2
